ruffle membrane
Homo sapiens, Harmonizome dataset COMPARTMENTS Curated Protein Localization Evidence Scores

The portion of the plasma membrane surrounding a ruffle. (Gene Ontology, GO_0032587)

Set type: cellular component
Association: protein-cellular component associations by integrating evidence from manual literature curation
Measurement: association by literature curation

Genes (54):
- PDE4A (phosphodiesterase 4A)
- PPP1R9B (protein phosphatase 1 regulatory subunit 9B)
- NF2 (NF2, moesin-ezrin-radixin like (MERLIN) tumor suppressor)
- NME1 (NME/NM23 nucleoside diphosphate kinase 1)
- MACF1 (microtubule actin crosslinking factor 1)
- C2CD5 (C2 calcium dependent domain containing 5)
- FERMT1 (FERM domain containing kindlin 1)
- WWC1 (WW and C2 domain containing 1)
- RAC1 (Rac family small GTPase 1)
- ADGRE2 (adhesion G protein-coupled receptor E2)
- IFIT5 (interferon induced protein with tetratricopeptide repeats 5)
- PIP5K1A (phosphatidylinositol-4-phosphate 5-kinase type 1 alpha)
- PIP5K1C (phosphatidylinositol-4-phosphate 5-kinase type 1 gamma)
- RPS3 (ribosomal protein S3)
- MYO6 (myosin VI)
- FAP (fibroblast activation protein alpha)
- PLEKHA1 (pleckstrin homology domain containing A1)
- PAK1 (p21 (RAC1) activated kinase 1)
- PDE9A (phosphodiesterase 9A)
- SNTG1 (syntrophin gamma 1)
- CLASP2 (cytoplasmic linker associated protein 2)
- ITGAV (integrin subunit alpha V)
- DIAPH1 (diaphanous related formin 1)
- BMX (BMX non-receptor tyrosine kinase)
- ITGB3 (integrin subunit beta 3)
- ITGB1 (integrin subunit beta 1)
- EPHA2 (EPH receptor A2)
- KANK1 (KN motif and ankyrin repeat domains 1)
- AIF1 (allograft inflammatory factor 1)
- APC (APC regulator of Wnt signaling pathway)
- SPATA13 (spermatogenesis associated 13)
- SH3YL1 (SH3 and SYLF domain containing 1)
- RIGI (RNA sensor RIG-I)
- INPP5K (inositol polyphosphate-5-phosphatase K)
- CIB1 (calcium and integrin binding 1)
- ARHGEF2 (Rho/Rac guanine nucleotide exchange factor 2)
- ARF4 (ARF GTPase 4)
- PACSIN1 (protein kinase C and casein kinase substrate in neurons 1)
- TPM1 (tropomyosin 1)
- PLEK (pleckstrin)
- EPS8L2 (EPS8 signaling adaptor L2)
- EPS8 (EGFR pathway substrate 8, signaling adaptor)
- AKT2 (AKT serine/threonine kinase 2)
- EPS8L1 (EPS8 signaling adaptor L1)
- TIRAP (TIR domain containing adaptor protein)
- ABCA7 (ATP binding cassette subfamily A member 7)
- TRPV4 (transient receptor potential cation channel subfamily V member 4)
- TWF1 (twinfilin actin binding protein 1)
- PLA2G4F (phospholipase A2 group IVF)
- CDKL5 (cyclin dependent kinase like 5)
- RHOA (ras homolog family member A)
- CDC37 (cell division cycle 37, HSP90 cochaperone)
- EPB41L5 (erythrocyte membrane protein band 4.1 like 5)
- FGR (FGR proto-oncogene, Src family tyrosine kinase)
